ubiquitin-dependent protein binding (GO:0140036)
Homo sapiens, miEAA, GO Annotations indirect mature

microRNAs (171):
hsa-miR-6807-5p hsa-miR-338-3p hsa-miR-663a hsa-miR-26b-5p hsa-miR-17-5p hsa-miR-3918 hsa-miR-8069 hsa-miR-361-3p hsa-miR-221-3p hsa-miR-4772-3p hsa-miR-3185 hsa-miR-222-3p hsa-miR-149-5p hsa-miR-4447 hsa-miR-8089 hsa-miR-877-5p hsa-miR-6883-5p hsa-miR-3125 hsa-miR-6787-5p hsa-miR-331-3p hsa-miR-3184-5p hsa-miR-6085 hsa-miR-7111-5p hsa-miR-7153-5p hsa-miR-6878-3p
hsa-miR-4274 hsa-miR-5093 hsa-miR-7161-3p hsa-miR-572 hsa-miR-646 hsa-miR-6781-3p hsa-miR-4723-5p hsa-miR-4700-5p hsa-miR-1301-3p hsa-miR-6828-5p hsa-miR-141-5p hsa-miR-4772-5p hsa-miR-93-5p hsa-miR-3663-3p hsa-miR-218-5p hsa-miR-4446-3p hsa-miR-195-5p hsa-miR-378a-5p hsa-miR-4787-5p hsa-miR-4472 hsa-miR-383-5p hsa-miR-3978 hsa-miR-373-3p hsa-miR-4712-3p hsa-miR-3916
hsa-miR-4680-5p hsa-miR-6744-3p hsa-miR-20a-5p hsa-miR-4728-5p hsa-miR-3176 hsa-miR-4757-5p hsa-miR-6785-5p hsa-miR-6779-5p hsa-miR-5001-5p hsa-miR-3663-5p hsa-miR-3617-5p hsa-miR-1207-3p hsa-miR-641 hsa-miR-6736-3p hsa-miR-361-5p hsa-miR-6870-5p hsa-miR-185-3p hsa-miR-4651 hsa-miR-6825-5p hsa-miR-16-5p hsa-miR-192-5p hsa-miR-106b-5p hsa-miR-6766-5p hsa-miR-6840-3p hsa-miR-4521
hsa-miR-505-3p hsa-miR-519d-3p hsa-miR-935 hsa-miR-5787 hsa-miR-4505 hsa-miR-4433a-3p hsa-miR-4492 hsa-miR-484 hsa-miR-6813-5p hsa-miR-1908-5p hsa-miR-100-5p hsa-miR-661 hsa-miR-1238-3p hsa-miR-1-5p hsa-miR-423-5p hsa-miR-6756-5p hsa-miR-4768-3p hsa-miR-196a-5p hsa-miR-15a-5p hsa-miR-7158-3p hsa-miR-215-5p hsa-miR-3065-5p hsa-miR-5087 hsa-miR-608 hsa-miR-203a-3p
hsa-miR-2276-3p hsa-miR-146a-5p hsa-miR-6787-3p hsa-miR-4735-3p hsa-miR-18a-5p hsa-miR-5698 hsa-miR-3127-5p hsa-miR-6089 hsa-let-7c-5p hsa-miR-335-5p hsa-miR-6890-3p hsa-miR-6131 hsa-miR-455-3p hsa-miR-6865-3p hsa-miR-937-3p hsa-miR-6817-3p hsa-miR-18b-5p hsa-miR-6728-3p hsa-miR-6885-3p hsa-miR-651-3p hsa-miR-6516-5p hsa-miR-15b-5p hsa-miR-1304-3p hsa-miR-2682-3p hsa-miR-4665-5p
hsa-miR-7-5p hsa-miR-92a-2-5p hsa-miR-940 hsa-miR-1296-5p hsa-miR-3925-5p hsa-miR-4498 hsa-miR-149-3p hsa-miR-4695-3p hsa-miR-1292-3p hsa-miR-877-3p hsa-miR-4667-5p hsa-miR-4731-5p hsa-miR-762 hsa-miR-4635 hsa-miR-204-5p hsa-miR-1252-3p hsa-miR-297 hsa-miR-4525 hsa-miR-4680-3p hsa-miR-6499-3p hsa-miR-20b-5p hsa-miR-6859-5p hsa-miR-548e-5p hsa-miR-4755-3p hsa-miR-129-5p
hsa-miR-146b-5p hsa-miR-625-5p hsa-miR-3116 hsa-miR-8075 hsa-miR-1275 hsa-miR-6858-5p hsa-miR-4656 hsa-let-7b-5p hsa-miR-203b-3p hsa-miR-1236-3p hsa-miR-556-5p hsa-miR-675-3p hsa-miR-296-3p hsa-miR-6871-3p hsa-miR-3149 hsa-miR-3529-3p hsa-miR-665 hsa-miR-6872-3p hsa-miR-3922-3p hsa-miR-6788-3p hsa-miR-5010-5p
